ZNF32 (Homo sapiens): relations recorded in curated interaction databases

ZNF32 interacts with CARD10 (IntAct/BioGRID) [PMID 32296183]; CCDC125 (IntAct/BioGRID) [PMID 32296183]; GOLGA6L9 (IntAct/BioGRID) [PMID 32296183]; GRB2 (IntAct) [PMID 17474147]; INCA1 (IntAct/BioGRID) [PMID 32296183]; KRTAP10-3 (BioGRID) [PMID 25416956]; KRTAP10-4 (IntAct/BioGRID) [PMID 25416956]; KRTAP10-5 (IntAct/BioGRID) [PMID 25416956]; KRTAP10-7 (IntAct/BioGRID) [PMID 25416956]; KRTAP10-8 (IntAct/BioGRID) [PMID 25416956]; NOTCH2 (BioGRID) [PMID 33961781]; NOTCH2NLA (IntAct/BioGRID) [PMID 25416956]; NRDE2 (BioGRID) [PMID 35271311]; POT1 (IntAct/BioGRID) [PMID 21988832]; RELL2 (IntAct/BioGRID) [PMID 28514442, 33961781]; ULK2 (IntAct/BioGRID) [PMID 21988832].